# meiotic telomere clustering

Organism: Saccharomyces cerevisiae S288C
Source: Gene Ontology annotations
Aspect: biological process
Evidence codes: IDA direct assay; IGI genetic interaction; IMP mutant phenotype

The cell cycle process in which the dynamic reorganization of telomeres occurs in early meiotic prophase, during which meiotic chromosome ends are gathered in a bouquet arrangement at the inner surface of the nuclear envelope proximal to the spindle pole body. This plays an important role in progression through meiosis and precedes synapsis.

Genes annotated directly (4):
- SCP160 (Scp160p): involved in, IMP PMID:16632467
- MPS3 (Mps3p): involved in, IGI with REC8 PMID:17495028; IMP PMID:17495028
- NDJ1 (Ndj1p): involved in, IMP PMID:11018056; IDA PMID:12734403
- CSM4 (Csm4p): involved in, IGI with REC8 PMID:18585352; IMP PMID:18585352; IMP PMID:18818742

Further genes annotated to more specific terms (1):
MPS2

Identifier: GO:0045141
Parent terms: is a telomere localization; is a chromosome organization involved in meiotic cell cycle; is a chromosome localization to nuclear envelope involved in homologous chromosome segregation
Child terms with annotated genes: meiotic telomere tethering at nuclear periphery (2)
